# EGLN1

Organism: Homo sapiens
Source: miEAA, NPInter mature

microRNAs (59):
hsa-miR-200a-3p hsa-miR-4314 hsa-miR-3118 hsa-miR-34c-3p hsa-miR-943 hsa-miR-431-3p hsa-miR-578 hsa-miR-543 hsa-miR-653-5p hsa-miR-498-5p hsa-miR-141-3p hsa-miR-3121-3p hsa-miR-4282 hsa-miR-224-3p hsa-miR-1976 hsa-miR-30e-3p hsa-miR-2053 hsa-miR-511-5p hsa-miR-302b-3p hsa-miR-629-3p hsa-miR-4328 hsa-miR-494-3p hsa-miR-569 hsa-miR-633 hsa-miR-130b-3p
hsa-miR-23a-3p hsa-miR-367-3p hsa-miR-134-5p hsa-miR-181b-5p hsa-miR-181c-3p hsa-miR-3122 hsa-miR-4262 hsa-miR-889-3p hsa-miR-891b hsa-miR-875-3p hsa-miR-181a-3p hsa-miR-522-3p hsa-miR-30d-3p hsa-miR-607 hsa-miR-1267 hsa-miR-4310 hsa-miR-452-3p hsa-miR-3143 hsa-miR-127-3p hsa-miR-4263 hsa-miR-181d-5p hsa-miR-1284 hsa-miR-29b-1-5p hsa-miR-599 hsa-miR-30a-3p
hsa-miR-1207-3p hsa-miR-3159 hsa-miR-15a-3p hsa-miR-532-3p hsa-miR-588 hsa-miR-302d-3p hsa-miR-581 hsa-miR-1208 hsa-miR-485-3p
